Organism: Drosophila melanogaster
Source: Alliance of Genome Resources disease annotations
Evidence codes: IEA electronic annotation

Associated genes (1):
- rl (rolled): marker via orthology, IEA based on MAPK1 (Hsa)

Disease: childhood pilocytic astrocytoma
A pilocytic astrocytoma that occurs during childhood.
Identifier: DOID:6812
Synonyms: pediatric pilocytic astrocytoma
Parent terms: is a pilocytic astrocytoma
